# autosomal dominant intellectual developmental disorder type FRA12A

Organism: Xenopus laevis
Source: Alliance of Genome Resources disease annotations
Evidence codes: IEA electronic annotation

An autosomal dominant intellectual developmental disorder that has material basis in heterozygous expanded CGG repeat in the 5-prime untranslated region of the DIP2B gene on chromosome 12q13.

Associated genes (2):
- dip2b.L (disco interacting protein 2 homolog B L homeolog): implicated via orthology, IEA based on DIP2B (Hsa)
- dip2b.S (disco interacting protein 2 homolog B S homeolog): implicated via orthology, IEA based on DIP2B (Hsa)

Identifier: DOID:0061049
Synonyms: intellectual disability, FRA12A type; mental retardation, FRA12A type
Parent terms: is a autosomal dominant intellectual developmental disorder; is a chromosomal disease
